Organism: Mus musculus
Source: miEAA, GO Annotations indirect mature

microRNAs (47):
mmu-miR-1192 mmu-miR-126a-3p mmu-miR-128-3p mmu-miR-141-3p mmu-miR-145a-5p mmu-miR-148a-3p mmu-miR-148b-3p mmu-miR-152-3p mmu-miR-15a-5p mmu-miR-181a-5p mmu-miR-1894-5p mmu-miR-1960 mmu-miR-199a-5p mmu-miR-200a-3p mmu-miR-2136 mmu-miR-223-3p mmu-miR-23a-3p mmu-miR-23b-3p mmu-miR-27a-3p mmu-miR-27b-3p mmu-miR-297a-5p mmu-miR-3065-5p mmu-miR-30e-5p mmu-miR-31-5p mmu-miR-329-3p
mmu-miR-335-3p mmu-miR-338-5p mmu-miR-344d-3p mmu-miR-344e-3p mmu-miR-362-3p mmu-miR-410-3p mmu-miR-466d-5p mmu-miR-466f-3p mmu-miR-466h-5p mmu-miR-466i-5p mmu-miR-466j mmu-miR-466k mmu-miR-466l-5p mmu-miR-466m-5p mmu-miR-466n-5p mmu-miR-467f mmu-miR-495-3p mmu-miR-669f-3p mmu-miR-669m-5p mmu-miR-677-5p mmu-miR-703 mmu-miR-875-3p

microRNA set: positive regulation of cell adhesion mediated by integrin (GO:0033630)
